Organism: Homo sapiens
Source: Rat Genome Database disease ontology annotations
Evidence codes: IAGP association of genotype and phenotype; ISO sequence orthology

Genes annotated directly (15):
- HPS6 (HPS6 biogenesis of lysosomal organelles complex 2 subunit 3): IAGP from ClinVar PMID:25741868
- VPS13B (vacuolar protein sorting 13 homolog B): IAGP from ClinVar PMID:15141358
- SLC38A8 (solute carrier family 38 member 8): IAGP from ClinVar PMID:25741868
- BLOC1S3 (biogenesis of lysosomal organelles complex 1 subunit 3): IAGP from ClinVar PMID:25741868
- MITF (melanocyte inducing transcription factor): IAGP from ClinVar PMID:25741868
- TYR (tyrosinase): IAGP from ClinVar PMID:10987646; IAGP from ClinVar PMID:11295837; IAGP from ClinVar PMID:13680365; 6 more | treatment, ISO PMID:2112453
- SLC24A5 (solute carrier family 24 member 5): IAGP from ClinVar PMID:16199547
- GPR143 (G protein-coupled receptor 143): IAGP from ClinVar
- AP3D1 (adaptor related protein complex 3 subunit delta 1): IAGP from ClinVar PMID:25741868
- HPS4 (HPS4 biogenesis of lysosomal organelles complex 3 subunit 2): IAGP from ClinVar PMID:12664304; IAGP from ClinVar PMID:25741868
- FRMD7 (FERM domain containing 7): IAGP from ClinVar PMID:25741868
- OCA2 (OCA2 melanosomal transmembrane protein): IAGP from ClinVar; IAGP from ClinVar PMID:10649493; IAGP from ClinVar PMID:12713581; 4 more
- NRL (neural retina leucine zipper): IAGP from ClinVar PMID:25741868
- LYST (lysosomal trafficking regulator): IAGP from ClinVar PMID:24112114; IAGP from ClinVar PMID:25741868
- SLC45A2 (solute carrier family 45 member 2): IAGP from ClinVar PMID:14961451

Further genes annotated to more specific terms (63):
CCL5, MYO5A, ZDHHC15, PRF1, NLRP3, MLPH, MEFV, ITK, RAB38, XIAP, BLOC1S5, HPS1, HPS3, LRMDA, SLC7A11, IL1RN, SNAI2, BLOC1S4, DTNBP1, SMCHD1, STXBP2, CHAMP1, CACNA1F, GLI3, PSTPIP1,
ETV6, STING1, AP3B1, SH2D1A, RAB27A, HMGCR, VPS33A, IL36RN, NLRC4, KIT, NLRP12, RABGGTA, LOC126862662, MTHFR, CARD14, TTN, HPS5, TYRP1, UNC13D, SLC7A7, CXCR4, SGSH, LOC126862264, ADA2, PSMB8,
WDR45, MC1R, KXD1, MVK, LOC126806063, TICAM1, TNFRSF1A, ELANE, STX11, NOD2, LPIN2, DCT, BLOC1S6

Disease: Albinism
General term for a number of inherited defects of amino acid metabolism in which there is a deficiency or absence of pigment in the eyes, skin, or hair.
Identifier: DOID:9001386
Parent terms: is a Hereditary Eye Diseases; is a Hypopigmentation; is a Genetic Skin Diseases; is a amino acid metabolic disorder
Child terms with annotated genes: Aland Island eye disease (1); oculocutaneous albinism (63); ocular albinism 1 (14); Hermansky-Pudlak syndrome 1 (9); piebaldism (6); COLOBOMA, OSTEOPETROSIS, MICROPHTHALMIA, MACROCEPHALY, ALBINISM, AND DEAFNESS (1)
